Disease: Abnormal behavior
Species: Homo sapiens
Database: DisGeNET, all sources
UMLS: C0233514
Class: Mental or Behavioral Dysfunction

Score 0.3 or more (16):
NR4A2, TRPV4, BCORL1, CDK8, DHPS, EIF3F, BRSK2, IQSEC1, DLL1, METTL5, KDM3B, PUS7, PRR12, NTNG2, MED12L, SCAMP5

Score 0.1 to 0.3 (112):
APP, MAOA, GRIN2B, MECP2, HTT, MTHFR, WFS1, CHRNA7, ANK3, EZH2, TSC2, DYRK1A, GRIN2A, HSD17B10, HPRT1, POLG, PPP2R2B, ALDH5A1, SETD2, NSD1, ABCC6, ARG1, ARSD, ATP7A, BDNF,
BRCA2, CACNA1A, CACNA1C, CAMK4, CBS, CDC42, CHRNA2, COL1A1, COMT, CPT1A, DLD, DLG3, DRD2, DRD4, GPC4, FKBP5, FLT4, FMR1, FRA16E, FTL, GBE1, NR3C1, HAL, HNRNPA2B1, IL1B,
SMAD4, NHS, PNP, PEX1, PEX6, PEX10, PEX12, PEX13, PEX14, RELN, PEX19, PEX2, PEX5, RAC1, SDHA, SLC2A3, SLC6A3, SLC6A4, STXBP1, TBP, TNFRSF1A, TSC1, KDM6A, VCP, VEGFC,
USP7, PEX3, ELP1, PEX11B, SUCLA2, SYNGAP1, PEX16, TBX4, APC2, TBR1, TREX1, POGZ, PMPCA, ZFYVE26, NIPBL, SACS, DISC1, MMADHC, RLIM, KLF13, ADA2, PEX26, GJC2, KCNT1, ELOVL5,
GNPTAB, L2HGDH, NAA15, C19orf12, BLTP1, SLC46A1, TPH2, HGSNAT, ACSF3, TMEM240, HCN1, USP27X

Score below 0.1, mostly text-mined (781):
HTR2A, PVALB, CLOCK, APOE, ACE, IL6, OXTR, TNF, TPH1, HTR2C, MAPT, TBX1, DAOA, CNR1, CRP, ERBB4, FKBP4, GRM2, GRM5, GSK3B, HTR1A, HTR1B, DTNBP1, CHRNA4, CRH,
DBH, DRD3, HCRT, NRG1, TH, SHANK2, MIR137, AKT1, FOS, GDNF, GRIN1, HTR3A, LCN2, LEP, NTRK2, OPRK1, S100B, SNCA, SOD1, TDO2, VGF, ST8SIA2, PINK1, NLRP3, C9orf72,
ACHE, ADCYAP1, AR, TSPO, CALB1, CRHR1, DLG4, DMD, EGF, EGR3, ESR1, FAAH, FMR1, GRN, GRM3, GTS, ITIH3, MAOB, MAP6, NCAM1, NEFL, NGF, NPY, P2RX7, PRODH,
SCN1A, SLC6A2, SNAP25, STX1A, TCF4, TSNAX, NRXN1, NOS1AP, HDAC4, WASF3, TPPP, SMUG1, PCDH19, NUFIP2, SHANK3, ZNF804A, LRRK2, FMR1-IT1, ADRA2B, APOD, ARSA, ASMT, AVP, BCHE, BRCA1,
CAV1, CCK, CDK5, CHAT, CSF2, CX3CR1, DDC, DECR1, DIAPH2, DIO3, DPYSL2, DRD1, EPHB2, FGF2, FOSB, GAD1, GFAP, GHSR, GJA1, GPM6A, GRIA1, GRIK2, GRIK4, GRM7, HIF1A,
HOXD13, HRES1, HSD11B1, HSPG2, IFNA1, IFNA13, IL18, INSRR, LAMC2, LIF, NUCB2, CFP, PPP3R1, SRGN, MAPK1, WNK3, PSD, REN, CX3CL1, CXCL12, SLC22A3, SOX5, SP4, SYN1, TAC1,
TLR2, TLR4, NR2E1, WAS, ZIC2, KMO, CDK5R1, IER3, WASF1, HAP1, GPR52, ADIPOQ, NRG2, PLPPR4, MED12, HDAC5, PQBP1, OLIG2, DEAF1, RAI1, SLC27A4, COPE, PTGR1, PRG1, BRD1,
CNTNAP2, FOXP1, REM1, ISYNA1, TREM1, NLGN3, TMED9, AHI1, RGMA, NDRG2, SLC12A5, NLGN4X, SEMA6A, SEZ6, TAAR1, OR2AG1, ANKK1, NEGR1, COPD, DAOA-AS1, MIR132, MIR155, CISD2, PTLS, LINC02210-CRHR1,
LOC110806262, A2M, SERPINA3, ABO, ABR, ACP1, ACTB, ACTG1, ACTG2, ADARB1, ADCY7, ADH1B, ADM, PARP1, ADRA1A, ADRB2, AHR, AIF1, AMY1A, AMY1B, AMY1C, ANGPT1, APOB, APRT, KLK3,
AQP4, ARHGAP6, ARRB2, ASS1, ATF3, ATM, RERE, ATP2A2, ALDH7A1, KIF1A, AVPR2, ADGRB3, BAX, BCL2, OPN1SW, BDKRB1, BDKRB2, BMP1, DST, BRS3, C5, LDLRAD4, CACNA1D, DDR1, CALR,
CAPS, CASP3, CASP6, CASP9, CAT, CCKAR, CD6, CD9, CD40, CDH7, CDH13, CHI3L1, CHRM2, CHRM4, CHRNA5, AP2S1, CLCN6, CMKLR1, CNTF, COX8A, CP, CPOX, CREBBP, CREM, CRY1,
CRY2, CSNK1D, CSNK1E, CTLA4, CTNND2, CYP2B6, CYP2D6, DAB1, DAO, BRINP1, DCTN1, DCX, DDX3X, DNMT1, DNTT, ATN1, RCAN1, DTNB, DVL3, EDA, S1PR3, EDNRA, EEF1A2, ELN, SLC29A1,
EPO, EYA4, ERF, ESD, FABP5, PTK2B, FGF7, FGF14, FGFR2, FGR, VEGFD, FLNA, FMO5, AFF2, FOLH1, FPR2, MTOR, FUT8, XRCC6, GABRA2, GABRA3, GAD2, GC, GCG, GCH1,
OPN1MW, GIP, GJB1, GCLC, GLRA2, GLS, GLUD1, GLUL, XCR1, GPR42, GPX1, GRID1, GRIK1, GRM1, GRP, GRPR, GSR, GSTP1, HBM, HGF, HINT1, HIVEP2, HLA-B, HLA-C, HMGCR,
HRC, HSPA9, HTC2, HTR5A, HTR6, HTR7, ICAM1, IDS, IDUA, IFNG, IGF1, IGFALS, CXCL8, IL10, IL10RA, IMPA1, IDO1, INS, ITGB3, ITIH4, JUN, JUNB, JUND, KCNJ11, KPNA3,
L1CAM, STMN1, LRP1, LRP2, LRP6, LRP5, LSAMP, MAP1A, MAP2, MARK1, MBP, MFAP1, MGAT1, MIF, MAP3K10, MMP3, MMP9, MPST, MTR, MSX1, MSX2, MT-CO2, NAGLU, NDN, NDUFS4,
NF1, NF2, NFE2L2, NFKB1, NOS1, NOS3, NOTCH1, NPAS2, NPC1, NRCAM, NTF3, OPRL1, OPRM1, P2RX4, PRDX1, PAH, PC, PCNT, PDE4A, PDE4B, PDE7A, PDGFB, PDYN, PENK, ABCB1,
PIK3CA, PIK3CB, PIK3CD, PIK3CG, PI4KA, PIP4K2A, PLAG1, PLP1, PLXNA2, PNOC, POMC, POU3F2, POU5F1, PPARG, PPP2R2C, PRCP, PRKAA1, PRKAA2, PRKAB1, PRKCA, MAPK3, PRNP, PROS1, PSEN2, PSMA7,
PSMD9, PSMD13, PTEN, PTGER4, PTGS2, PTPRG, RARRES2, RCN1, RIT2, RORC, RPS27, S100A1, S100A10, ATXN1, SCN2A, SCN3A, SCN8A, CCL2, CCL11, SDC2, SGSH, SIM1, SLC1A1, SLC1A2, SLC1A3,
SLC2A4, SLC6A1, SLC6A8, SLC6A9, SLC6A11, SLC12A2, SLC16A1, SLC18A1, SLC18A2, SLC18A3, SLN, SMARCA4, SMPD1, SNRPN, SPTBN2, SRF, SST, SSTR4, ELOVL4, CDKL5, SYT1, SYT4, TAC3, TAT, TBX2,
HNF1B, TFF3, THBS1, THOP1, TLR3, TLR5, TSPAN8, TM7SF2, CLDN5, TOP1, TP53, TPI1, TPM2, TRH, TTK, TTR, TWIST1, TXN, TYMS, TYROBP, UBE3A, UCN, VDR, VEGFA, VIP,
WNT5A, WNT7A, YWHAE, ZIC1, PAX8, SEMA3B, FXR1, TAM, BRAP, FZD4, BCAS1, TNFSF13, PER2, ARHGEF7, SQSTM1, AP1S2, ENDOU, SGCE, HERC1, SNURF, CCRL2, LPAR2, HTR3B, SLC33A1, DCLK1,
ZMYM3, LGI1, MAGI1, GPR50, COX5A, NTN1, QKI, EIF2AK3, HOMER1, FHL5, NPEPPS, BAG3, GTF2IRD1, CELSR1, ISG15, FEZ1, KDM4A, HDAC9, RAPGEF5, KEAP1, SETDB1, SV2A, RBM8A, BCL2L11, ABCB6,
TSHZ1, PSME3, SIGMAR1, AKR1A1, TUBB4A, BAIAP2, SLC9A6, UNC13B, SEMA4B, CXCL13, CXCR6, CTCF, STAG2, PDE10A, TMED2, METAP2, SDS, IL24, PTPRT, CD160, IL1RAPL1, SUPT16H, KLK8, AKAP13, HRH3,
CHP1, SCN11A, PARK7, ACOT7, ATF5, ZNF507, ADNP2, ZNF365, DKK1, SORCS3, NCOA6, JMJD6, VPS13A, ASTN2, CAMTA1, MCF2L, NEDD4L, SYNE1, SIRT1, NCS1, TARDBP, SEZ6L, LPAR3, PRND, GCA,
SULT4A1, TANC2, ZBTB20, NOC2L, FBXL3, SEZ6L2, NPTN, B3GAT1, AGO2, HPGDS, PCSK1N, PYCARD, EEF2K, GPR171, PSAT1, KCNIP3, ASCC1, NOSIP, HSD17B12, SLC25A37, DCDC2, GPRC5B, CNTN5, GPR88, TREM2,
GPR85, RETREG1, MAGEL2, TMEM106B, FEV, PGPEP1, SLC6A15, MSTO1, PRMT6, SLC30A10, CHD7, ATF7IP, LRP2BP, PAG1, GLT8D1, EAF2, ASH1L, ABCB10P1, CELF4, COQ8A, ACKR3, PDXP, FERRY3, LDAF1, SENP7,
NLGN2, TSHZ3, GRHL3, DLGAP3, LGR6, SRR, STEEP1, NPAS3, NPVF, SLC39A8, GMCL1, GMCL2, CSMD1, TMEM108, DUSP26, PRRG4, FTO, EFHD2, MANEA, MICALL2, EHMT1, FBXO11, NIPA2, PCDH11Y, TMTC1,
IMMP2L, PPP1R1B, GTF2IRD2, TTBK1, PTPN5, LINGO1, CNTNAP4, DIXDC1, CHRFAM7A, CACNA2D4, CADPS2, FOXP2, LMTK3, TUBGCP5, SORCS1, RAB39B, MRGPRX3, MRGPRX4, EXOSC6, TMEM132D, DEGS2, SYT2, OSR1, SLCO6A1, GPR151,
MACROD2, NRSN1, CNTN4, ABCA13, RASEF, FAAH2, FSIP1, OXER1, UBR1, MPEG1, OPN5, GPRC6A, STH, CADM2, MFSD8, MRGPRX1, NPAS4, SLC9A9, ASPNAT, ACTBL2, GSTK1, NPSR1, FIBIN, SLC6A17, MIR125A,
MIR142, MIR15A, MIR182, MIR21, MIR320A, MIR34A, MIR34B, MDD1, POTEKP, VN1R17P, GPR166P, MIR330, BDNF-AS, NPS, SCZD12, POTEM, POU5F1P3, POU5F1P4, LINC00273, SNORD116@, BHLHA9, OPN1MW2, C20orf181, ECT, OPN1MW3,
DISC1FP1, TEMPS, MTCO2P12, LOC107987479, H3P19, H3P40
